Organism: Mus musculus
Source: MSigDB 2026.2.Mm, Mammalian Phenotype Ontology

Members (36):
- Isl2 (insulin related protein 2 (islet 2))
- Chn1 (chimerin 1)
- Chrng (cholinergic receptor, nicotinic, gamma polypeptide)
- Gfra1 (glial cell line derived neurotrophic factor family receptor alpha 1)
- Tardbp (TAR DNA binding protein)
- Ecel1 (endothelin converting enzyme-like 1)
- Met (met proto-oncogene, receptor tyrosine kinase)
- Slc18a3 (solute carrier family 18 (vesicular monoamine), member 3)
- Stmn2 (stathmin-like 2)
- Dync1h1 (dynein cytoplasmic 1 heavy chain 1)
- Epha4 (Eph receptor A4)
- Stac3 (SH3 and cysteine rich domain 3)
- Unc5c (unc-5 netrin receptor C)
- Cpeb4 (cytoplasmic polyadenylation element binding protein 4)
- Alcam (activated leukocyte cell adhesion molecule)
- Mapt (microtubule-associated protein tau)
- Efnb3 (ephrin B3)
- Sema3e (sema domain, immunoglobulin domain (Ig), short basic domain, secreted, (semaphorin) 3E)
- Sod1 (superoxide dismutase 1, soluble)
- Nkx2-9 (NK2 homeobox 9)
- Ret (ret proto-oncogene)
- Top2b (topoisomerase (DNA) II beta)
- Lmnb1 (lamin B1)
- Etv4 (ets variant 4)
- Als2 (alsin Rho guanine nucleotide exchange factor)
- Slc5a7 (solute carrier family 5 (choline transporter), member 7)
- Gdnf (glial cell line derived neurotrophic factor)
- Erbb2 (erb-b2 receptor tyrosine kinase 2)
- Gan (giant axonal neuropathy)
- Srrm4 (serine/arginine repetitive matrix 4)
- Erbb4 (erb-b2 receptor tyrosine kinase 4)
- Fbxo45 (F-box protein 45)
- Nrg1 (neuregulin 1)
- Clip3 (CAP-GLY domain containing linker protein 3)
- Musk (muscle, skeletal, receptor tyrosine kinase)
- Clp1 (CLP1, cleavage and polyadenylation factor I subunit)

Gene list: MP_ABNORMAL_MOTOR_NEURON_INNERVATION_PATTERN
any changes in the placement, morphology or number of motor nerve fibers to an effector motor tissue, or failure of refinement of neuronal connections during development
Exact source: MP:0000940
